# insulin secretion

Organism: Danio rerio
Source: Gene Ontology annotations
Aspect: biological process
Evidence codes: IEA electronic annotation; ISS sequence or structural similarity

The regulated release of proinsulin from secretory granules accompanied by cleavage of proinsulin to form mature insulin. In vertebrates, insulin is secreted from B granules in the B cells of the vertebrate pancreas and from insulin-producing cells in insects.

Genes annotated directly (3):
- hnf1ba (HNF1 homeobox Ba): involved in, IEA
- hnf1bb (HNF1 homeobox Bb): involved in, IEA
- park7 (parkinson protein 7): involved in, ISS

Further genes annotated to more specific terms (3):
ptprn2, ptprna, ptprnb

Identifier: GO:0030073
Parent terms: is a protein secretion; is a peptide hormone secretion
Child terms with annotated genes: insulin secretion involved in cellular response to glucose stimulus (3)
